white sponge nevus 2
Rattus norvegicus, Rat Genome Database disease ontology annotations

A white sponge nevus that has material basis in heterozygous mutation in the KRT13 gene on chromosome 17q21.

Identifier: DOID:0081288
Synonyms: KRT13-related condition; WSN2
Parent terms: is a white sponge nevus; is a autosomal dominant disease
Evidence codes: ISO sequence orthology

Genes annotated directly (1):
- Krt13 (keratin 13): ISO from OMIM; ISO from ClinVar PMID:25741868
